# NONHSAG027855

Organism: Homo sapiens
Source: miEAA, NPInter mature

microRNAs (2):
- hsa-miR-202-3p
- hsa-miR-506-3p
